Organism: Macaca mulatta
Source: Gene Ontology annotations
Aspect: cellular component
Evidence codes: IBA biological aspect of ancestor; IEA electronic annotation

Genes annotated directly (4):
- MMS19 (MMS19 cytosolic iron-sulfur assembly component): part of, IBA; IEA
- CIAO2B (cytosolic iron-sulfur assembly component 2B): part of, IEA
- ERCC2 (ERCC excision repair 2, TFIIH core complex helicase subunit): part of, IEA
- CIAO1 (cytosolic iron-sulfur assembly component 1): part of, IEA

GO term: MMXD complex
A protein complex that contains the proteins MMS19, MIP18 and XPD, localizes to mitotic spindle during mitosis, and is required for proper chromosome segregation.
Identifier: GO:0071817
Synonyms: MMS19-MIP18-XPD complex
Parent terms: is a protein-containing complex; part of spindle
